Structure: ABarapappap
Species: Caenorhabditis elegans
Database: WormBase anatomy annotations
Description: embryonic cell
Identifier: WBbt:0006739
Parent terms: is a apoptotic cell; is a embryonic cell

Genes expressed here (3):
- elt-6 (Transcription factor elt-6): WBPaper00004833
- hcp-3 (Histone H3-like centromeric protein hcp-3): uncertain, WBPaper00005281
- egl-18 (Putative transcription factor egl-18): WBPaper00004833
